Organism: Homo sapiens
Source: KEA3, STRING library
Content: functional partners from STRING

Associated proteins (2838):
PLK1, LIMA1, KANK4, EPHA8, NXF5, PDE5A, LTBP3, KIF5C, FN3K, H1-0, KMT5A, MYL4, PIGS, DCX, PPP1R12C, CABP5, PITPNC1, POTEI, ARL8A, MAP3K19, EYS, RNF212, MLKL, GLIS1, MAP3K20,
EGFR, NECAP1, CDK13, MTIF2, FNDC3A, GRID2IP, E2F8, FBXO7, RAB40B, SLF1, PDE4A, VPS13C, MMP16, CCNE1, DPH3, HASPIN, SLC2A13, PTPN3, PYGM, SCUBE2, CYB5R4, RELN, TBC1D3G, RAB8B, PHKG2,
PITPNM1, PFDN6, DAPK2, ARHGAP28, GPRIN3, CDK12, SPG11, SLU7, CDK15, PCBP4, CHMP2B, PTPRB, RAB40C, RACK1, HID1, KIF11, PTPN9, GRTP1, SEC14L3, MYLK2, CNNM1, ENTPD5, MATN2, TTC31, ANKRD6,
NXPE1, SPATA21, VPS29, NEK3, FBXO11, ROR1, IL1B, PHF20L1, PCF11, AFF4, ENTPD2, BLTP2, TUBG2, BARD1, GRAP, FCHO2, PTPA, DNAJA2, TOP2A, SRP72, OSBP, AP2B1, KIF4A, ASB16, NTRK3,
NCS1, BIN3, SYT9, SNX2, EPHA2, PRKAG2, MRPS14, PARL, PHIP, USP7, PVALB, VAMP3, PPP6C, GCK, ELP1, MYH9, ANKRD42, LGR4, ACTR3B, CSNK2A2, WDR59, ADCK5, COPS5, ANKRD20A1, FGR,
MAP3K3, MCM6, WEE1, ITGA8, HIPK2, RAC3, TNRC6C, RAB17, HECTD2, TSSK1B, CCT3, DNAJB2, CNNM2, PSKH2, CPSF1, KIF2A, CLK2, HVCN1, HIP1, USP41P, SYT2, OPA1, TUBB8B, ACTN1, MYO3A,
IRAK1, FTL, PACSIN1, HSPA4, ARHGAP11A, VAMP4, SH3GL3, VPS13A, CCNJL, DCAF6, CLHC1, FYCO1, FAAH, MRPL46, DAPK1, HLA-DQA2, IKBKB, EP400, SGTA, CASKIN2, VPS13D, NLRP2, TUBB8, LIMD2, CDK18,
DNAAF5, POTEM, MAP3K11, YWHAE, MAP3K21, TRIB1, AK4, POTEE, LCMT2, FES, BAG3, PDE7A, ATP6V1B2, SUPT5H, PRKACG, NEK1, KAT8, DIRAS3, PRRG4, LIMK1, ATG2A, PRPSAP2, HIPK4, MAD1L1, TESC,
COPB1, BRDT, TUBB4B, PPIAL4F, PICALM, NAB1, MYL12B, AP2A2, RAD51B, HGFAC, GSTO2, ZC3H7B, RAP1A, MYLK4, EFCAB7, ZCRB1, CYB5B, PI4KB, RABGAP1, VPS26A, WDR31, PTPRO, RASL11B, RAC1, ANKRD62,
CRB1, DNAJA4, GTF2H5, PPP5C, FASLG, ANKRD53, HACD1, EPHB2, ARL5A, HLA-DRA, PDE6C, SLC2A12, CDC27, KIF20B, ANKRD16, TKTL2, APEX1, MYH3, DOCK7, ANKRD35, TCIRG1, SCG5, CLIP4, NOS1, DMPK,
ARFGAP3, OTUB1, EIF4A1, MYO18A, STK38L, PRDM4, CALML4, IFIH1, PPP2R3B, SEC23IP, DAB2, CFC1, EPHB6, ATRX, DEDD2, R3HCC1L, NKTR, DYTN, BRPF1, SYT12, INTS11, SCAF4, ANKRD28, RHBDL1, REM2,
CCNI2, ARPC3, PI4K2A, AP4S1, DNAJC21, CD3G, CRB2, TSSK4, BAP1, ACTBL2, USP25, ASB9, WDR1, TFRC, AP3S1, HELZ2, LDLRAP1, GAPDH, TRIM23, NTRK1, WWTR1, DNAJC30, PPM1A, PRKAR2B, CDS1,
WDR48, EPHA10, TUBAL3, GK, MMP15, GABPB1, DESI2, ATP13A1, KIF5B, DLL1, UBQLN2, CSRP2, RNF40, TUBB2B, RND1, PSMA2, PPIAL4D, NCOA7, MYO7B, CCNA1, UVSSA, EFNA2, DNAJB11, CRACR2A, TBC1D3,
DHX16, SMAP1, GPN2, TRPV3, DSTYK, CDK11A, MYO9B, CHP2, RASL11A, LRRC37A2, PRKAR1B, HDAC10, UQCRFS1, MAST4, STK40, PIK3CD, SPOP, HNRNPC, CENPE, EPN2, ARPC4, ANKRD36B, TBC1D8B, HPCAL1, ASPM,
ATG4C, MAPK6, ATP11A, ATP6AP2, CHCHD10, BOLL, KIAA2012, CYP1A2, ATP7A, CUL1, PPIAL4A, PTPN22, CDK16, ANKRD54, IDUA, HSPA5, FZR1, CSF1R, AQP5, FKBP15, MYO1B, SACM1L, RAB40AL, CSNK1E, CNBD2,
STAM, UBA52, PPM1E, HSPA1B, HDAC4, NTRK2, TSC2, DUOXA2, CECR2, WASL, COASY, PKP2, RHBDF2, GUCA1B, TRIB3, NFYB, TEC, PPP1R16B, FEM1C, SPECC1, ANKAR, HDAC8, KDM6B, EDC4, ARL16,
DVL3, NOB1, CUL3, AP3B1, PPIC, ACVR1B, CORO1A, RIPK3, GRB2, ULK3, TRPM6, GALK1, NUMB, CFAP44, THOC5, STK26, PITPNM2, FLNA, GBA1, EML3, CHML, GSK3A, COL28A1, MT-ND3, LCK,
TTBK1, CCDC144A, PTPRH, USP10, SEC31B, HSPH1, STON1, VPS39, FAM181A, DNAJB6, LPIN2, HPCA, MRPL39, RAP2A, CDC6, UEVLD, POTEH, SPAST, ZGPAT, DROSHA, ACTB, KIF20A, ROCK1, DNAJB4, MELK,
RPS27A, DLGAP2, VAPB, SESN2, PTPRZ1, PRKCE, PGD, AIF1, PHF23, DYRK4, LRGUK, TESK2, CLTB, PSTPIP2, GNB4, RHPN1, TRPM8, MBD5, C5orf22, NEURL4, GNL2, BIRC6, PRKAA2, RIMS1, MCC,
REM1, CORO6, NSMCE4A, STAMBPL1, NFKBIE, CDK17, GGA3, JAG2, EPS15L1, CAT, VWA1, FBXL14, KDM2A, PYGL, CCNB2, TBC1D10C, ANKS1B, ARF6, PIK3CB, ZC3H12A, PPIG, MERTK, GET3, MON2, PIK3C3,
TPP2, UACA, C2CD4D, CNNM3, TTPA, PLK3, RHEBL1, IGF1R, ANKRA2, KIF2B, REPS1, TUT1, HDAC1, CDC42, MAP3K1, TENT4A, LRRK1, NGEF, SPECC1L, PRKCZ, GAA, PARP4, NKPD1, ACMSD, MYO5C,
HUWE1, POTED, ATXN2, TMEM175, CHRM2, MMRN1, MYSM1, AKT2, ANAPC2, FAM47E, SFI1, HSPA2, CSNK1G2, PRC1, NXF2B, MST1R, SACS, GAS2L3, DAAM1, CDKN2C, YJU2B, CHTF18, BMPR2, MAP4K5, SLC26A1,
ZFYVE1, MAD2L1, RAD23B, VPS45, RHOA, ITSN2, DDX3X, FBXL7, VARS1, MOSPD1, PTGS2, ATCAY, E2F7, ASB10, CDC20, SLK, DCLK3, INPP5F, SINHCAF, NRDC, ANKS4B, MTPAP, ANKRD66, PPIB, RHBDL3,
LRP6, REC8, MYH10, TNNC1, GSTP1, BTK, PTEN, FAU, RELCH, GTPBP4, PLK4, NSD3, KSR2, SUPT6H, TBC1D3K, STAMBP, DNAJC28, FBXL17, CAMK4, SIRT6, CTNND2, MAPKAP1, CDYL2, ALMS1, ELAPOR2,
PCNA, RALY, RHOF, COMT, RAB5C, KDM2B, GDNF, CNTN1, RHOT1, CRIP2, HDAC9, ANKRD1, MYL3, ATP6V1B1, IQCB1, HSF4, PPIL4, ARFGAP1, PACSIN3, PHKB, PTPRC, TIA1, HSPA12B, SREBF1, JAK1,
LIMK2, VAMP2, ADCY1, GUCA1A, ATP13A2, PPTC7, PTPN11, CTNND1, KIFC1, VKORC1L1, DAAM2, ULK2, ROCK2, ABCC9, FEM1A, ITK, CLXN, NRBP1, SRF, PISD, TACR1, PKP1, CALM2, NCKAP1L, RHOD,
HSP90AA1, KAT2B, RGP1, ANK1, DNAJC5, HNRNPAB, RRM1, FMNL1, AHCTF1, TAOK2, RIPK4, MCM5, USP6NL, WDR81, STK35, MFHAS1, PGAM5, FGGY, DLL3, INPP5E, ZNF483, EXO1, GSTO1, NPC1, TCP1,
DNAJC7, MYH1, ACTRT1, AK9, ENTHD1, PSMD3, DNAJC10, PPP5D1P, INTS12, ARHGEF19, ULK1, TAF5, DNAJA1, KIN, BRAF, CCT6A, C14orf39, DNAJC17, RND3, TNK2, TTC28, BICDL2, BRD8, CYFIP1, RASD2,
SESN3, BRD3, P4HA2, TLK2, IDE, ALS2, EVPL, MYO1G, CYTH1, EFNA4, FRRS1, CIB2, DDI1, RASD1, JAK2, SDR39U1, DLGAP1, CHMP4A, EPHA1, DMWD, IPMK, ATP7B, ABCC5, PPP4R1, CDK4,
FIG4, WDR90, CD63, CAP1, G6PD, CSNK2A3, USP24, EXOC2, AP4E1, ANKRD2, RAB22A, PGM3, RIT2, CCNL1, UBQLN3, SEC14L4, USH1G, ACTN2, ADGRL4, MRAS, ACRBP, AGTR1, SNCA, VPS52, HTRA2,
DDI2, UBE2Z, TARS3, PIP4K2A, LRIT1, ABI3, NFKB2, FGFRL1, PTPN21, DNAJC25, DMD, ARID2, DRP2, AQP8, BRD4, EFEMP2, DYNLL1, NUP93, MAPK3, PCLO, RP1, PIGG, EPS15, DESI1, PAK4,
LIG1, POLR2A, MAP3K8, SLC6A3, MYL1, APEX2, ANKRD36C, TUT4, CACUL1, PCSK9, NIPA1, RAB2A, FLII, CDC25B, RNF215, PRP4K, RASL10A, CDC42BPG, NIPAL1, ORC2, PAK3, NR4A2, RAF1, WDR17, DTNBP1,
RALBP1, PBRM1, DLGAP5, UBQLN1, SNX5, KCNIP2, CRBN, RABAC1, BMX, ACTG2, TSSK3, TNPO1, EFCAB11, PRKAB1, CALM3, TSSK2, COPA, INPP5K, USP40, FRAS1, IKBKE, ARHGAP18, PTPRK, UTRN, PTPN2,
HDAC7, DPY19L4, AP1S2, FBLN2, GTF2E1, ACVR1C, CRIPTO, AVPR2, USP8, MCMDC2, PDE6A, OR10G2, TRPM4, CAMK1D, PPIH, CLMN, PLEKHM1, DAPK3, UBE2K, RPS6KB2, TBC1D12, PYGB, IQSEC1, UBE4A, TBC1D9,
SMURF2, NSA2, PHGDH, FBLN7, PSMD14, PDE2A, TRPC6, GIGYF1, ADAP1, FBXW7, DGKQ, MATN3, IRAK3, FKBP8, BAZ1A, SCGN, SH3GL2, SHANK1, SH3D19, RIOK1, TRPC5, ACTR1B, LRRTM4, WIPF3, DNAI4,
COTL1, SNCAIP, PRKAA1, SPSB1, GIT1, CDK3, PITPNM3, DYNLT5, DGKA, RAD54L2, PSMD10, WWP2, HSFX2, TPD52, DNAJC8, MPHOSPH8, YWHAQ, GNB1L, HIPK3, TTC13, SMTNL2, TBP, NMD3, RFK, WWP1,
ACLY, BRD1, BIN1, PPIF, PDP1, ACTL7A, DNAJC24, ARL8B, CDK11B, AQP4, KIF21A, TNKS2, PINK1, CSNK2A1, ANKRD23, IP6K2, AIF1L, RAB8A, GSPT2, ANKRD24, ADCY10, RIPK1, ROR2, INF2, TATDN2,
SH2D1B, ATP13A4, RNF8, KSR1, CUL5, DDX6, ADAP2, DDRGK1, MICAL2, PIGV, NECAP2, KCNIP1, ARFGAP2, ANKRD65, TBC1D28, NFKB1, EFNA5, CAPSL, CCNI, KIAA0319, SLC7A3, CRIP3, YWHAB, DBNL, CLVS2,
A1CF, TBC1D21, RICTOR, MRPL16, MYO1F, IGF2R, PRDM8, XRCC3, SCYL2, EML1, ENTPD8, ARL9, MRE11, ARHGEF1, CCNG2, SCAP, UBC, RAB42, EPHA4, HSP90B1, MYH15, PRKAR2A, ASB8, HSPBP1, CIB1,
WNK4, TBC1D10B, BLOC1S3, DVL1, MAST1, CKAP5, TNKS, IARS2, KMT2E, EHBP1, PI4K2B, EPC2, SUGT1, GUCA1C, LYN, PPM1K, MYO1H, TOPBP1, WEE2, PIK3R3, LDLR, DNAJC15, SARNP, RAB31, SEC14L2,
STAM2, PUM1, ARVCF, USP15, EEF2, USP46, SGSM1, TUBA8, DDHD1, HSPA13, ARL5B, SLC11A1, ATP8A1, PPP2R5D, EML6, MYH8, SIN3A, BMP2K, OSBPL7, ASB5, ATP13A3, SEC14L5, ZMIZ2, FRK, SVEP1,
GCH1, AP4M1, PPP1R3F, USP43, TARS2, RPS9, ANKRD27, ABCC10, NOTCH2NLA, RAP1B, PDE11A, TRPV1, TBC1D10A, UCHL1, INPP5B, FMR1, TTK, MYO19, HTATIP2, CORO2B, STXBP5, PRKAG1, SNAP91, OGT, ATP8B3,
ALDH1A3, POTEG, CETN2, EPHB3, HNRNPDL, LRATD2, ADCY3, BRPF3, CCNF, STBD1, NCKAP1, KANSL1, POLR2H, LNX1, DNAJC9, ATP8B4, PDE4C, KMO, ACVRL1, TNK1, TP53BP1, DDX19B, GRHPR, MYH7B, MAF1,
ILKAP, PATJ, RHOJ, DNAJC22, KIF18B, RP1L1, SMPD4, ATG7, AMHR2, BAG5, ATP11C, HSPA1A, NEURL1B, PPP2R5E, MATK, LLGL1, PPM1B, SLA, SUPT16H, DENND1A, ZNF595, UBL4B, PIK3R1, DNAJB1, TTC7B,
INS, TBC1D5, ENTPD6, NXF1, CNNM4, USP1, DNER, MAPK11, UNC45A, TTC7A, PRKCI, MFSD6, USP12, RAB11B, SESN1, DLK2, TUBA1C, DSP, TYK2, HSPA14, NEURL1, TRAPPC8, MYL6B, RIMS3, AP1M1,
BICDL1, SLC18A2, BAG6, HERC3, SETD1A, UBE2L3, TOM1, ZDHHC23, SPTBN1, UBA3, WAS, CNPPD1, VWDE, KIF18A, ASB3, ATP10B, VRK3, NOTCH1, PSMC4, TLDC2, SETD1B, PLD1, USP4, WDR18, FGD5,
TNPO2, ARL14, ASB7, PPP4R3A, ATP8B1, SUSD1, EPHA7, CCT4, PRKCQ, SEC14L1, RFX7, GTSE1, RRAS2, MYO18B, GK5, PPP1CC, TRAPPC4, INSR, SMG1, TBL2, MYL10, SPRTN, VSNL1, RNF17, TUBB1,
CSNK1G1, DNAJC19, SACK1B, RUFY1, RSPO3, REPS2, WIPF1, MVB12B, USO1, AREL1, GEM, RBM34, TF, PSMB1, FER, TSNARE1, PP2D1, MAU2, KIF17, DNM3, PLEKHF2, MAPK15, TBC1D3L, BAZ2A, MYH2,
ANKEF1, CCT7, CDKN2B, ATP8A2, PKP3, NAT2, STIP1, EIF2B2, MC1R, TGFBRAP1, LRRC4, PTPRD, CABP7, ALDH3B1, WDR46, COQ6, CCT6B, RPTOR, PRDM6, DNAJC27, ANKRD55, ADCY4, TAF1L, PPP1R8, PPM1F,
ANKMY2, SLIRP, MYO10, IRAK2, ANKRD36, PACSIN2, WDR33, TMEM53, PPP2R1B, CUL2, MYO5B, ANKRD39, ADCY8, RHOV, DICER1, ATP8B2, TRPC7, PRKAR1A, ATAD2, MAGI1, ERCC4, RESP18, RAB5A, PUM2, P4HB,
KIF19, CSRP1, STK10, GBA2, P4HA1, TBC1D8, MAP2K2, ACTRT2, SIRT2, SCD5, NEDD8-MDP1, LSG1, DNAJC11, RBM14, SEMA5A, PTPRA, MACF1, SUCLA2, GNPNAT1, AQP6, EGF, MYO1C, EID3, MAPK7, TNS1,
EEF1A1, NWD2, SRBD1, RHOH, LENG8, TESK1, MAP2K5, TAF7, CACNA1S, MCM8, AK8, NELL1, ATG9A, TALDO1, PHF13, HUNK, TUBB2A, CSNK1G3, VAMP7, ANKFY1, EGFL7, PTPRM, YWHAG, TRIB2, ABCB6,
FBXL15, KIF3A, PPEF2, CDS2, MAP4K1, DYRK3, MYL6, FBXL12, ATOSA, SLC25A48, CIRBP, ANKRD29, ALK, RCVRN, ALDH3A2, PARK7, DNAJC3, TUBB, PTPRF, PPP1R12B, DHX58, DNAJB9, FAS, RAB32, DCLK1,
CCNG1, FRRS1L, PPA1, ACVR1, RHOBTB1, CIB4, DPY19L2, SRGAP3, AP2M1, PPIL6, MYL9, HGS, TARS1, ARAF, ALDOB, EGFL8, CALM1, SEC16A, EPHA6, PRDM5, RPS24, RHOQ, DAZL, RHBDF1, MYO16,
FANCM, VLDLR, ABCC8, OBSCN, PPIA, ANKRD18B, DRC8, ISG15, TTBK2, EIF4EBP2, HDLBP, NIM1K, TBC1D25, CSRP3, WIPF2, ATR, GAPVD1, SMURF1, DOCK4, ERBB2, TEP1, CHRNB2, DNM1, LRP2, FARP1,
TENT4B, ANKRD30A, RABL2B, PTK2, NFKBIA, OR10G3, PDP2, KRAS, MUSK, PRKCH, PDIK1L, CAMK1, RPIA, FMN2, MICAL3, PLEC, EML2, NUDT12, CDKN2D, ARL10, AAK1, PTPN1, PTPN20, RAB10, KIF5A,
ANKRD17, SMTNL1, ACTL8, ARL4C, HNRNPA1L2, HIP1R, USP28, TSC1, SRGAP2, CDK2, MOB2, MARK2, ASB4, AVP, DNAJA3, LRRC37A, ARL11, DGKB, EPHA3, NPC1L1, HSPA8, MYH6, STX12, PCBP2, FBXO39,
SUCLG2, CYP2D6, CFL1, SCG2, WDFY1, AP2A1, INTS1, SNAP25, RAB39A, PLEKHH3, SEC31A, TSPYL5, NXF3, PRKN, TRPV4, WDR38, CSNK1D, TUBGCP6, ARPC5, EPN3, EGR2, WDR70, SH3PXD2B, BRSK1, CASKIN1,
TRA2B, NEK9, TPD52L1, INPP5J, NCOR1, OSBPL6, CRIP1, RAB2B, POLR1A, OSBP2, PALS1, FURIN, TBC1D2, TYRO3, SMC6, ASB2, NRIP3, MAPK4, FBXL6, UBE3C, FANK1, ARL17B, DCAF10, FBN3, NFYC,
SORL1, TBC1D17, CALML3, HSF1, RHOT2, SLC9C2, RAB40A, UBE3B, VPS54, NRIP2, ACTN4, STK25, KIF7, DNAJB12, MLLT6, NUMBL, BRWD1, HNRNPA1, SGSM2, CALML6, MAP3K7, ARAP1, BLOC1S4, PIM1, MIB1,
CEP170, ARL17A, SYK, NEDD4, MOSPD3, BSN, PPP1R16A, SCUBE3, QSER1, CFC1B, HABP2, ACVR2B, RBM3, FBXL19, HNRNPCL2, MARK3, NCAPG2, PTPN7, KDM7A, ARHGEF26, DNAJC6, GRIN2A, RAC2, TBC1D13, STK32A,
HSPD1, AR, STX1B, MED15, EFCAB3, DNM1L, RAI14, NRAS, PYDC1, ACTRT3, UBLCP1, ADRB2, SIRT3, EGFL6, GAP43, ZAP70, GDI2, LSM14A, PCNX3, NCKIPSD, SEC63, SEC14L6, POLR2L, CCNP, IREB2,
PPM1L, OCRL, RNASEL, JMJD6, UBOX5, PTPN6, PDE7B, RIGI, TMEM170A, ZW10, TMEM94, ZNF106, PLS1, HERC5, ACO1, RASIP1, TOP2B, CAMKK2, INVS, SPSB3, CCT2, MYO5A, RAD54L, ANKS6, EPPK1,
PKP4, EIF4A3, TUBA1B, RAB13, RAB29, PPEF1, SPTB, PTPN13, CABP2, PPP2R5C, COP1, RADIL, CALN1, A1BG-AS1, BAZ2B, BLOC1S6, QRSL1, HDAC5, CDX1, RHOBTB2, TAF3, MYO3B, RHOBTB3, LRRC37A3, PTPN23,
AK3, CDC5L, FIGN, MAST3, RAB44, FCHO1, CWC27, RAB15, PIM2, ARL5C, DIRAS2, CORO1B, ANKRD50, TUBD1, ARL15, PTPRT, APAF1, SRA1, SPTBN4, HSPA12A, ATG4A, MPRIP, TXK, BUB1B-PAK6, HK2,
FBXL16, MINK1, RHOU, CYB5D1, MTG1, HSDL2, PDE4D, HAS2, CDK14, MAP3K2, GNL1, YOD1, ARHGEF18, MCM7, EFHB, MASTL, STK3, TOGARAM1, CDYL, PAK2, POLR3A, ASIC1, PTPN5, BUD13, IQSEC2,
HIRA, SYNE1, TRPC1, ASB6, MT-ND2, MX1, PIKFYVE, IP6K1, MAP4K2, HDAC2, ARFGEF1, CRH, RBM46, UBL7, GBF1, EP400P1, PIK3CG, VWCE, PITRM1, PPP2R1A, PPP1R12A, HERC6, PBK, AP1S3, PPP2R5A,
NEK4, TRPM3, MICALL2, GYS2, RAB11A, PSMC2, POLG, DNAJB5, CDC20B, CDC7, KCNIP4, GYS1, TANGO2, ACTR3C, PMS2, RIOK2, EFNB3, NXPH4, VPS36, SLC7A4, DRC11L, PPP4R4, KCNJ6, DYRK1A, EPHB1,
ANKS3, CCDC62, OSBPL3, STK17A, PIM3, BOLA2, BECN1, WDR77, MAPT, DDR1, FBXO10, DNM2, PPP2CA, ORC1, NXF2, GFPT2, TKTL1, TRPC4, ABCC2, CUX1, SCAF8, TNNI3K, CAMKV, DST, KIF1A,
CES1, FAM193A, UHMK1, DCAKD, TSSK6, RERG, EFCAB13, EIF4H, CHM, ANKRD20A3P, STK17B, GGN, CETN3, CLK3, SGK3, TACC3, ACTN3, ESPNL, ATP11B, TUBA3D, STK11, NDC1, USP18, ABCC11, TUBA3C,
TENT2, SYS1, FGD6, PLK2, SMARCC2, DNAJC5G, WNT3, CYB5A, SETD5, AP3B2, MEF2A, ANKRD10, PIK3C2G, ATP10A, MLH3, PCBP1, FYN, RBSN, YES1, PPP3R2, ANKRD63, PPM1N, FHDC1, PIDD1, ANKHD1,
DUT, IL7R, NEDD4L, ATAD2B, ADH1C, RFXANK, HNRNPA3, SQLE, CAPS2, RAD21, OXR1, BPTF, ZFAND4, THOC2, BBS10, TP53, OCM2, CDKN2A, SEC24C, LONRF2, RAPGEF1, USP48, UBE2U, IL1RAPL1, SMARCAD1,
NOTCH3, PNPLA7, AGFG1, MRPL4, AP1B1, DNAL4, BST1, RPS8, NMRK1, GPNMB, LIG3, KIFC3, CIT, SLC7A1, RALA, TMX3, SYT11, DLGAP3, FBXL4, SNX18, KIF21B, RRAS, ATP5F1B, RAB25, ARHGEF16,
PLEKHA7, TAF1, ARF1, KIF22, STX18, CTNNB1, CABP4, BCL3, LPIN3, NIPAL4, EIF4A2, DRD2, NOTCH2, ARHGAP27, SBF1, EPC1, TMEM87B, MFN2, RABGEF1, RALB, ILK, SRRM2, ANKRD49, KIFC2, TNS4,
SYNJ1, STK39, SCUBE1, SLC7A2, PTPRN, PDXK, PLXNA3, CLVS1, DOLK, MYO1A, ASB13, ATP6V1A, STX16, ARF5, FRMPD2, KCNIP3, ALG13, ANKRD40, PDHA1, ACAP3, SRCAP, TMEM163, EIF4G1, CNOT1, MLH1,
TUBA4A, PAK1, SAC3D1, SYNJ2, SGIP1, KIF25, IRS1, IQSEC3, FOXK2, ARHGEF28, PDE4B, CDC50A, MKKS, RASL12, RASEF, ANKRD45, ABI2, TRPA1, PDIA2, ANKRD44, CHD8, RAB12, RORB, PTPN14, NAPA,
KANK1, MYH13, ANKRD30B, HYOU1, MAST2, DNAJC14, NXPE4, HLA-DRB5, ASB1, ANKRD18A, GIGYF2, CORO2A, MAP2K7, LRP8, SIRT1, NCOR2, ESPN, LRP10, UBE3A, HSPB8, CSK, FANCD2, MEF2B, BIN2, USH2A,
TKT, CCNB3, SEC24D, FGF20, CCNO, HECTD1, PRKACA, FBN1, TANC2, PRKCD, NIPAL2, MYO6, EXOC6, FNBP1L, TRNAU1AP, TBC1D3D, KIF27, ANKDD1B, IQGAP1, GAS2L1, ERBB4, CTDP1, PAK5, RERGL, VRK2,
TUBB4A, EP300, KIF6, MAGI3, SPOPL, CYFIP2, COPG1, GFPT1, CDK1, ATG4D, PPP3CA, ARF3, ERAS, POTEF, ZNF721, PPID, FXR2, ARL4D, HACE1, CLCN7, PTK6, IFT80, TAB1, FMN1, WIPI1,
STX17, AKT1, FNBP1, FBXL3, CAMK1G, SOD2, IL12RB2, ANKRD61, MYH11, SFN, AURKA, ARPC1A, PCGF3, WNK1, CCT5, LCP1, ACTL7B, SIRT7, GSK3B, EFEMP1, BMPR1A, TRRAP, TUBGCP3, FA2H, MICALL1,
VPS8, RAD54B, SPEG, PRKACB, ICOS, PTPRN2, NAV3, AURKC, PDIA3, CHRAC1, NPNT, RBM47, KAT2A, SEC13, PNPLA6, PHF20, CDC25C, FBXO36, WDR20, PRKG1, HIPK1, MAPK14, SH2B2, TBCEL, ZBTB44,
EPN1, NEFH, IQGAP2, MAP3K10, PPIL1, PRPSAP1, MAP2K3, ZFAND3, RAB1A, MATN4, CALB2, POTEJ, DGKE, PIK3CA, TNIK, GAS7, RASL10B, JAG1, ARMC2, TBC1D2B, SLC2A10, PTPRG, ACTL10, PIK3R2, ETNK1,
CDC42BPA, VRK1, NSF, STK33, EPHB4, RHOG, ABL1, SIRT4, UBBP4, SNX9, MCM3AP, TAOK3, GOLT1B, PPP3CC, FAH, TRIO, CCDC174, PPA2, HSPA1L, CXXC1, NUP42, DCLK2, MAP3K9, BRD2, MDH2,
ANKRD7, SYT4, ABCC12, FBXO8, XAB2, ASB14, TUBA3E, ITCH, PLEKHF1, SYNRG, PPM1G, WDR53, PPP1CB, PIK3C2A, PTPN18, IFI6, CDC25A, NFKBIZ, ACIN1, TH, MYH4, CNOT9, HSPA9, CLTA, ENTPD4,
SLC18A3, OSBPL1A, SMARCC1, DDX4, TBC1D30, TBC1D3B, MAPK12, CEP170B, PPP1CA, PITPNB, RSF1, PIP5K1C, UGGT2, PPIE, ADCY7, CHMP4B, RPS15A, DNAJC16, CLPB, ACTR10, GPD2, MEF2D, CHUK, TRAF7, HTR2A,
RANBP2, SBF2, PITPNA, PLS3, AP3S2, DCDC2C, GSPT1, MYO1E, MCM3, POLR1E, PTPRE, SHANK2, USP6, PPIAL4G, UBR5, HMCN2, MIX23, RCL1, CLTCL1, CLK4, TPTE, MCCC1, FAT4, TUT7, CPD,
DDHD2, DLGAP4, MYL12A, FTH1, PDE9A, EFCAB9, ACO2, ARHGEF35, SYNE2, LTK, ATOSB, SETDB2, MIP, INPPL1, VPS4A, MAP2K6, MYO15A, KIF2C, CCNE2, CCNL2, TUBA1A, WDR37, SH3KBP1, DBN1, SIN3B,
RAB4B, EEPD1, AP1G2, ECPAS, PRRT3, RHOB, FEM1B, DUOXA1, PTPN12, ESPL1, SLC11A2, RORC, RAB3IL1, PRKAG3, SASH1, EML5, UCHL5, DGKG, DNAJC12, MEF2C, ZDHHC17, ANKRD46, CD4, MYH14, DOCK6,
ANK2, PFDN5, POLR1F, TBL1XR1, DNAJC1, SH3GL1, VAPA, MED13, SLC75A1, NMRK2, IRS2, NEDD8, RAB14, RPS6KA3, FXR1, DYRK2, MAPK8IP3, SIRT5, HAS3, HIBCH, CD3D, BRWD3, CTBP1, DNAJC5B, MAPK10,
TBC1D26, STK24, PLA2G4A, DCDC2B, GMDS, RND2, PGAP1, MALRD1, ENTPD1, HNRNPCL1, ADCY5, GUCY1A2, PTPN4, ANKRD60, SCRIB, GAS2L2, P4HTM, PCBP3, NAV2, ENTPD7, FBN2, RAP2C, PRKG2, NAGK, PDE6B,
SMTN, ASB18, TXNDC11, RHOC, EFNA3, ANKRD20A2P, LINS1, MAEA, EIF4B, CORO1C, PSENEN, CUL4A, WDFY4, RNF212B, MTOR, ARHGAP40, TBC1D15, SYMPK, WIPI2, ANKS1A, UBE2O, PDE10A, AMN1, FAM174C, PLXNB2,
NOTCH4, MX2, PPIL3, ANKK1, MT-ATP6, ASZ1, ANKRD22, FLNB, USP19, DLC1, HACD2, YIPF6, APOB, DNAJB14, NHP2, ADCY6, IL1RAPL2, RORA, TEPSIN, ACTR2, ANKRD52, ABCC4, POTEB2, PAN2, RIMS2,
HSPA6, LTBP1, CCNB1, DYRK1B, FBLL1, TBC1D14, RIT1, ARL3, DNAJB13, TBC1D3H, AXL, PFDN2, PKN1, CAPS, HNRNPA0, WNK3, WNT5A, NRARP, SRMS, DVL2, ARHGAP11B, TRPM1, LTBP4, EPHA5, SRSF10,
CLINT1, CABP1, PTPRJ, RHEB, RAB24, ARL13B, ZFYVE19, TMEM185B, ARPC2, RAB28, PDIA4, PRKDC, GFER, TRIP10, STK32B, KIF23, TBL1X, RAB4A, POTEC, IRAK4, ELAPOR1, WDFY3, ANKLE1, INSRR, CISD1,
MFN1, ACTA1, CTBP2, RPL5, DNAJC13, DIDO1, ACTR3, CC2D1A, CTTN, RPL14, DHODH, EVPLL, DNAJB7, ABI1, RABGAP1L, KIF4B, USP38, RIMS4, HDAC6, STARD8, EML4, ACVR2A, SRSF12, HS3ST6, CHP1,
PIK3C2B, TPI1, NUCKS1, MVB12A, SMAP2, ADPGK, RFC3, MAN2C1, TBC1D3F, SIPA1L2, DYNLL2, MICAL1, RIOK3, RLBP1, ADCY2, HERC4, PSMA5, EXOC6B, EIF4ENIF1, CFTR, AP1M2, ATG4B, PSMA1, CHCHD2, CUL4B,
PARP2, STT3B, PLEKHA5, AP2S1, TTC12, F12, EEF1A2, ASB12, OASL, AP5M1, PTK7, RPS6KB1, POLA1, VPS4B, IP6K3, ECT2L, RPGR, TGFBR1, GTF2A1, SLC2A8, SENP1, MCM4, AURKB, PPP3CB, DNAJC4,
BLK, PLK5, CHEK2, UBL4A, MATN1, SCARB2, ARHGEF15, SLC25A24, RTCA, MOS, COPB2, CAP2, TMEM230, ACTR1A, TMEM65, SYT8, MANBA, ATXN3, CDC50B, HRAS, FAAH2, ROS1, ACTC1, STON2, WDFY2,
OSBPL2, SH2D1A, RNF20, FBXL9P, TRPM7, ABCC1, CLK1, CALML5, ACTL6A, MYL2, MYLK3, UVRAG, STX7, TANC1, TOM1L2, CDK5R2, DNAJC2, PRKAB2, HSFX1, LZTS1, TXNDC5, MAP4K3, ANKRD30BL, HPCAL4, TEN1-CDK3,
VPS13B, MTPN, CBLC, LRRK2, ANKRD26, PKDCC, PSMC5, ANK3, ABCC3, P4HA3, MYO1D, GAN, ACSF3, DCDC2, TNNC2, TBC1D16, RALYL, SORT1, CDC50CP, ASCC1, SLC7A14, PPP2R5B, TAF12, PPM1D, SH3PXD2A,
CFL2, RCHY1, ARFGEF2, PDCD6IP, MAOB, SMARCB1, ZNF507, SIK2, CREBBP, MIB2, ARRB2, UNC45B, KIF16B, TONSL, APOE, RUFY4, ANKRD37, CACYBP, SEC24B, EFTUD2, GALK2, PSMD2, SKP2, SGK2, ABTB1,
MYL7, PASK, AIFM1, MYH7, RERE, PCSK4, MIER1, ITSN1, CTTNBP2, DMAP1, ABCC6, NAB2, BRSK2, FBXL13, ATP10D, HTT, ATP6V0C, ERN1, GUCY1B1, RRAD, PRKX, NELL2, SUCO, PPIL2, GUCY1A1,
YWHAZ, PARP3, RAB3IP, HECW1, MYL5, AQP2, USP32, DLL4, EFNB2, SKIC8, CDKAL1, BLOC1S1, OCM, CES2, YWHAH, SRC, AP1G1, M6PR, SYT1, SCD, NIPA2, CSNK1A1L, PIAS2, PTPRS, DPY19L1,
CLTC, EFNB1, NOA1, CSNK1A1, VPS35, PLA2G6, POLE4, CPLX1, BAZ1B, GNL3L, ZNF718, FBXL22, GNL3, RAP2B, MAPK9, UBB, HNRNPA2B1, SETDB1, UGGT1, ASIC2, AP1S1, UBE2L6, PPP2R3C, TGOLN2, PHLPP2,
ACTA2, ARCN1, STXBP5L, HECW2, VPS11, BMPR1B, NCALD, PIP4K2C, TRPC3, SNAPIN, LTBP2, ARL4A, PTPRR, RAB5B, IFT122, PI4KA, RAB39B, SGK1, COPE, HAS1, HDAC3, PLD2, STARD13, APPL1, FIGNL1,
TRA2A, PMS1, HNRNPD, ACAN, BOLA2B, SHPK, ORC5, WDR7, GLT1D1, RAVER1, CIB3, DSTN, PM20D1, ASB11, IPO11, SLA2, OLA1, KANK3, HECTD3, AMPH, JUNB, RAI1, RHPN2, TTPAL, SNCB,
HCK, TMEM245, FUOM, USP35, RBM28, HELLS, ZC3H13, TMEM125, ATG5, VAMP8, RIPK2, PNCK, WDR26, MYL11, PTPRQ, CISD2, PPP4C, PHRF1, ARL6, PRRT4, ATP5ME, CLASRP, ARRB1, STK32C, DCTN1,
KIF24, RSU1, ANKRD20A4P, COL22A1, CDK6, ABL2, EFCAB6, RABL2A, KIDINS220, TUBG1, MAMDC4, ARHGEF5, MYO9A, MFSD6L, PPP2CB, ACTG1, AQP1, SPTBN2, NCAPH, UBQLNL, NXPH1, WNK2, SND1, NIPAL3, ACP5,
SGSM3, DIRAS1, ERN2, ACTL9, SPTBN5, PKN2, TUBGCP2, SNAPC4, BAG4, CCNA2, ARF4, LLGL2, MAP2K1, ENTPD3, KLC2, LPIN1, SLMAP, NFKBIB, ALG6, SIK3, IQGAP3, STT3A, CACHD1, CTSD, C9orf72,
R3HCC1, EHBP1L1, AP4B1, HDAC11, MYO7A, LRIT3, GDI1, HSF2, ANKDD1A, EDA, SLC2A6, MAPK8, UBQLN4, STXBP6, MAPK1, SMC5, CD46, SLC41A1, ARL1, MET, ACTR8, PPP1R27, TOM1L1, TOGARAM2, RAD21L1,
ANKRD9, CPAP, AKT3, HSPA4L, KANK2, CBL, INPP5D, PARP1, TGFBR2, ZNF618, TRIM10, CDC42BPB, TRPM5, CHRNA4, FZD4, DLK1, PRPS2, RAB20, TBK1, PDHA2, SENP3, PPP3R1, PTPRU, PKN3, JAK3,
PSEN1, REV3L, CETN1, HSCB, PRDM9, MARK1, GBE1, EFNA1, UBD, NFKBID, PKMYT1, FBLN1, TRPM2, GJA1, ZNF141, ACTL6B, SH3YL1, UBE4B, FBL, FLNC, RAB38, COPZ1, DNAJC18, GAS2, PPL,
PPP2R3A, ASB15, TBC1D29P, LRCH4, CPLANE2, YAP1, MAPK13, CPLX2, FBLN5, ATP13A5, CALB1, ALG3, GABPB2, LIG4, DPY19L3, CDK5, GK2, TAOK1, HBS1L, AP3D1, TMEM87A, SLC49A3, TAF5L, PSTPIP1, RAD23A,
TBC1D9B, NWD1, UBXN7, PFDN4, PPP6R1, SNED1, DNAJB8, TRIP12, STK38, EIF5, MAP3K14, PSKH1, SP1

Kinase: GAK (cyclin G associated kinase)
